Organism: Caenorhabditis elegans
Source: WormCat

Genes (59):
- lgc-8 (Ligand-Gated ion Channel)
- lgc-53 (Neur_chan_memb domain-containing protein)
- ZK867.2 (Ionotropic glutamate receptor L-glutamate and glycine-binding domain-containing protein)
- acc-2 (Acetylcholine-gated chloride channel subunit acc-2)
- eat-2 (Neuronal acetylcholine receptor subunit eat-2)
- lgc-41 (Ligand-Gated ion Channel)
- lgc-44 (Neur_chan_LBD domain-containing protein)
- lgc-33 (Neurotransmitter-gated ion-channel ligand-binding domain-containing protein)
- lgc-28 (Acetylcholine receptor-like protein cup-4)
- lgc-47 (Ligand-gated ion channel 50)
- acc-3 (Acetylcholine-gated chloride channel subunit acc-3)
- lgc-23 (Acetylcholine receptor-like protein cup-4)
- lgc-24 (Acetylcholine receptor-like protein cup-4)
- lgc-26 (Acetylcholine receptor-like protein cup-4)
- lgc-10 (Neur_chan_LBD domain-containing protein)
- lgc-35 (Gamma-aminobutyric acid receptor subunit beta)
- lgc-14 (Neurotransmitter-gated ion-channel ligand-binding domain-containing protein)
- lgc-39 (Ligand-Gated ion Channel)
- lgc-15 (Neurotransmitter-gated ion-channel ligand-binding domain-containing protein)
- lgc-48 (Ligand-gated ion channel 50)
- lgc-43 (Neurotransmitter-gated ion-channel ligand-binding domain-containing protein)
- lgc-4 (Ligand-gated ion channel 4)
- lgc-51 (Ligand-Gated ion Channel)
- lgc-7 (Ligand-Gated ion Channel)
- lgc-42 (Ligand-Gated ion Channel)
- lgc-32 (Neurotransmitter-gated ion-channel ligand-binding domain-containing protein)
- lgc-19 (Neur_chan_memb domain-containing protein;Neurotransmitter-gated ion-channel ligand-binding domain-containing protein)
- lgc-16 (Neurotransmitter-gated ion-channel ligand-binding domain-containing protein)
- lgc-29 (Neurotransmitter-gated ion-channel ligand-binding domain-containing protein)
- lgc-40 (Ligand-Gated ion Channel)
- acc-4 (Acetylcholine-gated ion channel acc-4;Ligand-Gated ion Channel)
- lgc-31 (Neur_chan_memb domain-containing protein;Neurotransmitter-gated ion-channel transmembrane domain-containing protein)
- lgc-27 (Neurotransmitter-gated ion-channel ligand-binding domain-containing protein)
- lgc-17 (Neurotransmitter-gated ion-channel ligand-binding domain-containing protein)
- lgc-9 (Neurotransmitter-gated ion-channel ligand binding domain protein)
- lgc-5 (Neurotransmitter-gated ion-channel ligand-binding domain-containing protein)
- lgc-54 (Ligand-Gated ion Channel)
- acr-17 (AcetylCholine Receptor;Neur_chan_memb domain-containing protein)
- lgc-49 (Ligand-Gated ion Channel)
- lgc-25 (Acetylcholine receptor-like protein cup-4)
- M03F8.6 (Neur_chan_LBD domain-containing protein)
- lgc-22 (ShKT domain-containing protein)
- lgc-18 (Neurotransmitter-gated ion-channel ligand-binding domain-containing protein)
- lgc-30 (Neurotransmitter-gated ion-channel ligand-binding domain-containing protein)
- lgc-46 (putative ligand-gated ion channel 46)
- lgc-34 (Neurotransmitter-gated ion-channel ligand-binding domain-containing protein)
- lgc-50 (Ligand-gated ion channel 50)
- lgc-11 (Neur_chan_LBD domain-containing protein)
- lgc-52 (Ligand-gated ion channel 50)
- lgc-45 (Ligand-Gated ion Channel)
- lgc-21 (Neurotransmitter-gated ion-channel ligand-binding domain-containing protein)
- lgc-6 (Neurotransmitter-gated ion-channel ligand-binding domain-containing protein)
- lgc-55 (Ligand-Gated ion Channel)
- lgc-20 (Neurotransmitter-gated ion-channel ligand-binding domain-containing protein)
- lgc-36 (Ligand-Gated ion Channel)
- acc-1 (Acetylcholine-gated chloride channel subunit acc-1;Ligand-gated ion channel 50)
- lgc-1 (Neur_chan_LBD domain-containing protein)
- lgc-13 (Neurotransmitter-gated ion-channel ligand-binding domain-containing protein)
- lgc-12 (Ligand-Gated ion Channel)

Category: Transmembrane transport: extracellular ligand gated channel
